Organism: Sus scrofa
Source: Gene Ontology annotations
Aspect: biological process
Evidence codes: IEA electronic annotation

Genes annotated directly (1):
- SLC17A8 (solute carrier family 17 member 8): involved in, IEA

GO term: positive regulation of glutamate uptake involved in transmission of nerve impulse
Any process that activates, maintains or increases the frequency, rate or extent of the directed movement of L-glutamate into a neuron or glial cell.
Identifier: GO:0051951
Synonyms: positive regulation of glutamate reuptake; positive regulation of glutamate uptake involved in conduction of nerve impulse; up regulation of glutamate uptake during transmission of nerve impulse; up-regulation of glutamate uptake during transmission of nerve impulse; upregulation of glutamate uptake during transmission of nerve impulse
Parent terms: is a positive regulation of L-glutamate import across plasma membrane; is a positive regulation of neurotransmitter uptake; is a regulation of glutamate uptake involved in transmission of nerve impulse
Regulates: positively regulates glutamate reuptake
